Organism: Homo sapiens
Source: DGIdb

Targets (85):
- CYP3A4 (cytochrome P450 family 3 subfamily A member 4): PharmGKB
- ANPEP (alanyl aminopeptidase, membrane): NCI
- AIFM1 (apoptosis inducing factor mitochondria associated 1): NCI
- CYP1A2 (cytochrome P450 family 1 subfamily A member 2): DTC
- CCL17 (C-C motif chemokine ligand 17): NCI
- ABCB4 (ATP binding cassette subfamily B member 4): NCI
- HSPB2 (heat shock protein family B (small) member 2): NCI
- PPP3R1 (protein phosphatase 3 regulatory subunit B, alpha): PharmGKB
- TNF (tumor necrosis factor): PharmGKB
- PPIA (peptidylprolyl isomerase A): inhibitor, modulator; ChEMBL, DTC, GuideToPharmacology, NCI
- VCAM1 (vascular cell adhesion molecule 1): NCI
- ABCB1 (ATP binding cassette subfamily B member 1): DTC, NCI
- SLC19A1 (solute carrier family 19 member 1): PharmGKB
- UGT1A8 (UDP glucuronosyltransferase family 1 member A8): PharmGKB
- GZMA (granzyme A): NCI
- HSPA8 (heat shock protein family A (Hsp70) member 8): NCI
- GABPA (GA binding protein transcription factor subunit alpha): NCI
- NR4A1 (nuclear receptor subfamily 4 group A member 1): NCI
- CXCL2 (C-X-C motif chemokine ligand 2): NCI
- AGTR1 (angiotensin II receptor type 1): NCI
- PPIB (peptidylprolyl isomerase B): NCI
- PTGS2 (prostaglandin-endoperoxide synthase 2): NCI
- IL15 (interleukin 15): NCI
- NFATC1 (nuclear factor of activated T cells 1): PharmGKB
- FCGR3B (Fc gamma receptor IIIb): NCI
- SLCO1B3 (solute carrier organic anion transporter family member 1B3): inhibitor; GuideToPharmacology
- UMOD (uromodulin): PharmGKB
- SAG (S-antigen visual arrestin): NCI
- IL5 (interleukin 5): NCI
- CYP3A7 (cytochrome P450 family 3 subfamily A member 7): PharmGKB
- TBXA2R (thromboxane A2 receptor): NCI
- MMP2 (matrix metallopeptidase 2): NCI
- CTLA4 (cytotoxic T-lymphocyte associated protein 4): PharmGKB
- ITGB2 (integrin subunit beta 2): NCI
- DDIT3 (DNA damage inducible transcript 3): NCI
- ABCC1 (ATP binding cassette subfamily C member 1 (ABCC1 blood group)): DTC, NCI, PharmGKB
- IBSP (integrin binding sialoprotein): NCI
- MUC16 (mucin 16, cell surface associated): NCI
- PPID (peptidylprolyl isomerase D): inhibitor; GuideToPharmacology
- ICAM3 (intercellular adhesion molecule 3): NCI
- PPP3CA (protein phosphatase 3 catalytic subunit alpha): TTD
- SLC10A1 (solute carrier family 10 member 1): inhibitor; GuideToPharmacology
- ATXN2 (ataxin 2): DTC
- JAK1 (Janus kinase 1): DTC
- NOD2 (nucleotide binding oligomerization domain containing 2): PharmGKB
- CAMLG (calcium modulating ligand): TdgClinicalTrial
- FCGR3A (Fc gamma receptor IIIa): NCI
- ILF3 (interleukin enhancer binding factor 3): NCI
- ITGAL (integrin subunit alpha L): NCI
- CYP2D6 (cytochrome P450 family 2 subfamily D member 6 (gene/pseudogene)): DTC
- RPS19 (ribosomal protein S19): NCI
- ABCG2 (ATP binding cassette subfamily G member 2 (JR blood group)): inhibitor; DTC, GuideToPharmacology, NCI, PharmGKB
- IL2 (interleukin 2): NCI
- NR1I2 (nuclear receptor subfamily 1 group I member 2): PharmGKB
- CDKN1A (cyclin dependent kinase inhibitor 1A): NCI
- TCF7L2 (transcription factor 7 like 2): PharmGKB
- FPR1 (formyl peptide receptor 1): inhibitor; GuideToPharmacology
- AGT (angiotensinogen): NCI
- HSPG2 (heparan sulfate proteoglycan 2): NCI
- SLCO1B1 (solute carrier organic anion transporter family member 1B1): inhibitor; GuideToPharmacology
- CD80 (CD80 molecule): NCI
- PPP3R2 (protein phosphatase 3 regulatory subunit B, beta): TEND, TdgClinicalTrial
- DHFR (dihydrofolate reductase): PharmGKB
- MBP (myelin basic protein): NCI
- TPMT (thiopurine S-methyltransferase): PharmGKB
- NFATC2 (nuclear factor of activated T cells 2): PharmGKB
- CYP3A5 (cytochrome P450 family 3 subfamily A member 5): NCI
- CALM1 (calmodulin 1): PharmGKB
- NTRK2 (neurotrophic receptor tyrosine kinase 2): NCI
- PIK3CG (phosphatidylinositol-4,5-bisphosphate 3-kinase catalytic subunit gamma): NCI
- ABCA1 (ATP binding cassette subfamily A member 1): NCI
- VDR (vitamin D receptor): NCI
- NFE2L2 (NFE2 like bZIP transcription factor 2): DTC
- MTHFR (methylenetetrahydrofolate reductase): PharmGKB
- ERCC6 (ERCC excision repair 6, chromatin remodeling factor): NCI
- LEP (leptin): PharmGKB
- CYP2C19 (cytochrome P450 family 2 subfamily C member 19): DTC
- ABCC2 (ATP binding cassette subfamily C member 2): DTC
- ABCB11 (ATP binding cassette subfamily B member 11): DTC
- IMPDH2 (inosine monophosphate dehydrogenase 2): PharmGKB
- CCL4 (C-C motif chemokine ligand 4): NCI
- ATIC (5-aminoimidazole-4-carboxamide ribonucleotide formyltransferase/IMP cyclohydrolase): PharmGKB
- CYP2C9 (cytochrome P450 family 2 subfamily C member 9): DTC
- ERCC1 (ERCC excision repair 1, endonuclease non-catalytic subunit): NCI
- VCAN (versican): NCI

Compound: CYCLOSPORINE
